Organism: Homo sapiens
Source: GenCC gene-disease validity submissions

Genes (1):
- DIP2B (DIP2 acetate--CoA ligase B (putative)): limited (autosomal dominant, Ambry Genetics); limited (autosomal dominant, G2P) PMID:17236128

Shown not to apply (1):
- DIP2B : no known disease relationship (unknown, Labcorp Genetics (formerly Invitae)) PMID:17236128

Disease: intellectual developmental disorder, FRA12A type
Identifier: MONDO:0007634
